T53-Cortex Female 8W
Rattus norvegicus, Enrichr library MoTrPAC 2023

Set type: genes responding to endurance training in rat tissues
Resource: https://motrpac-data.org/

Up-regulated or higher (5):
Pklr, Gns, AC093960.1, Ecm2, Htr7
